chromosome separation
Homo sapiens, Gene Ontology annotations

The cell cycle process in which paired chromosomes are detached from each other. Chromosome separation begins with the release of cohesin complexes from chromosomes; in budding yeast, this includes the cleavage of cohesin complexes along the chromosome arms, followed by the separation of the centromeric regions. Chromosome separation also includes formation of chromatid axes mediated by condensins, and ends with the disentangling of inter-sister catenation catalyzed by topoisomerase II (topo II).

Identifier: GO:0051304
Parent terms: is a cell cycle process; part of chromosome segregation
Child terms with annotated genes: mitotic sister chromatid separation (4); meiotic chromosome separation (3)
Aspect: biological process
Evidence codes: IMP mutant phenotype

Genes annotated directly (4):
- CENATAC (centrosomal AT-AC splicing factor): involved in, IMP PMID:34009673
- RECQL5 (RecQ like helicase 5): involved in, IMP PMID:22013166
- SMARCAD1 (SNF2 related chromatin remodeling ATPase with DExD box 1): involved in, IMP PMID:21549307
- TOP3A (DNA topoisomerase III alpha): involved in, IMP PMID:30057030

Further genes annotated to more specific terms (6):
- DIS3L2 (DIS3 like 3'-5' exoribonuclease 2)
- TEX14 (testis expressed 14, intercellular bridge forming factor)
- M1AP (meiosis 1 associated protein)
- NCAPH2 (non-SMC condensin II complex subunit H2)
- ESPL1 (extra spindle pole bodies like 1, separase)
- NCAPH (non-SMC condensin I complex subunit H)
